# neurotransmitter secretion

Organism: Mus musculus
Source: Gene Ontology annotations
Aspect: biological process
Evidence codes: IBA biological aspect of ancestor; IDA direct assay; IEA electronic annotation; IGI genetic interaction; IMP mutant phenotype; ISO sequence orthology; ISS sequence or structural similarity; TAS traceable author statement

The regulated release of neurotransmitter from the presynapse into the synaptic cleft via calcium-regulated exocytosis during synaptic transmission.

Genes annotated directly (27):
- Ap2b1 (adaptor-related protein complex 2, beta 1 subunit): involved in, IEA
- Brsk1 (BR serine/threonine kinase 1): involved in, ISS; ISO; IEA
- Cacna1b (calcium channel, voltage-dependent, N type, alpha 1B subunit): acts upstream of or within, IMP PMID:12827191
- Dgki (diacylglycerol kinase, iota): acts upstream of or within, IMP PMID:21119615
- Dvl1 (dishevelled segment polarity protein 1): acts upstream of or within, IGI with Wnt7a (occurs in CNS neuron (sensu Vertebrata); occurs in cerebellum) PMID:16818724
- Lin7a (lin-7 homolog A, crumbs cell polarity complex component): acts upstream of or within, IGI with Lin7c PMID:16186258; IGI with Lin7a PMID:16186258 | involved in, IBA
- Lin7b (lin-7 homolog B, crumbs cell polarity complex component): acts upstream of or within, IGI with Lin7c (occurs in neuron) PMID:16186258; IGI with Lin7a (occurs in neuron) PMID:16186258 | involved in, IBA
- Lin7c (lin-7 homolog C, crumbs cell polarity complex component): acts upstream of or within, IGI with Lin7b (occurs in neuron) PMID:16186258; IGI with Lin7a (occurs in neuron) PMID:16186258 | involved in, IBA
- Nrxn1 (neurexin I): acts upstream of or within, IGI with Nrxn2 PMID:12827191; IGI with Nrxn3 PMID:12827191; TAS PMID:9430716
- Nrxn2 (neurexin II): acts upstream of or within, IGI with Nrxn3 PMID:12827191; IGI with Nrxn1 PMID:12827191
- Nrxn3 (neurexin III): acts upstream of or within, IGI with Nrxn2 PMID:12827191; IGI with Nrxn1 PMID:12827191
- Pdzd11 (PDZ domain containing 11): involved in, IBA
- Ppfia3 (protein tyrosine phosphatase, receptor type, f polypeptide (PTPRF), interacting protein (liprin), alpha 3): involved in, ISS; ISO
- Ppt1 (palmitoyl-protein thioesterase 1): acts upstream of or within, IMP (occurs in CNS neuron (sensu Vertebrata); occurs in cerebral cortex) PMID:16242638
- Ptprn2 (protein tyrosine phosphatase receptor type N polypeptide 2): involved in, IMP PMID:19361477
- Rims1 (regulating synaptic membrane exocytosis 1): acts upstream of or within, IGI with Pnkd PMID:25730884
- Rims2 (regulating synaptic membrane exocytosis 2): acts upstream of or within, IGI with Pnkd PMID:25730884
- Snap25 (synaptosomal-associated protein 25): acts upstream of or within, IMP PMID:11753414
- Snap91 (synaptosomal-associated protein 91): involved in, IMP PMID:11102472
- Stxbp1 (syntaxin binding protein 1): acts upstream of or within, IMP (occurs in neuron) PMID:15255974 | involved in, IEA
- Syn1 (synapsin I): acts upstream of or within, IGI with Syn2 (occurs in CNS neuron (sensu Vertebrata); occurs in hippocampus) PMID:7777057; IGI with Syn2 (occurs in CNS neuron (sensu Vertebrata); occurs in occipital cortex) PMID:7777057; IMP (occurs in CNS neuron (sensu Vertebrata); occurs in hippocampus) PMID:7777057; IMP (occurs in CNS neuron (sensu Vertebrata); occurs in occipital cortex) PMID:7777057 | involved in, IEA
- Syn2 (synapsin II): acts upstream of or within, IGI with Syn1 (occurs in CNS neuron (sensu Vertebrata); occurs in hippocampus) PMID:7777057; IGI with Syn1 (occurs in CNS neuron (sensu Vertebrata); occurs in occipital cortex) PMID:7777057; IMP (occurs in CNS neuron (sensu Vertebrata); occurs in hippocampus) PMID:7777057; IMP (occurs in CNS neuron (sensu Vertebrata); occurs in occipital cortex) PMID:7777057 | involved in, IEA
- Syn3 (synapsin III): involved in, IEA
- Syt1 (synaptotagmin I): acts upstream of or within, IDA PMID:15197251
- Syt4 (synaptotagmin IV): acts upstream of or within, IDA PMID:15197251
- Unc13a (unc-13 homolog A): involved in, ISS; ISO
- Wnt7a (WNT family member 7A): acts upstream of or within, IGI with Dvl1 (occurs in CNS neuron (sensu Vertebrata); occurs in cerebellum) PMID:16818724

Further genes annotated to more specific terms (64):
- Doc2a (double C2, alpha)
- Syt9 (synaptotagmin IX)
- Stx11 (syntaxin 11)
- Cplx1 (complexin 1)
- Rab3a (RAB3A, member RAS oncogene family)
- Abcc8 (ATP-binding cassette, sub-family C member 8)
- Snap23 (synaptosomal-associated protein 23)
- Cadps2 (Ca2+-dependent activator protein for secretion 2)
- Sv2a (synaptic vesicle glycoprotein 2a)
- Synj1 (synaptojanin 1)
- Syt2 (synaptotagmin II)
- Cplx3 (complexin 3)
- Stxbp3 (syntaxin binding protein 3)
- Syt5 (synaptotagmin V)
- Syt11 (synaptotagmin XI)
- Vamp1 (vesicle-associated membrane protein 1)
- Cadps (Ca2+-dependent secretion activator)
- Cacna1a (calcium channel, voltage-dependent, P/Q type, alpha 1A subunit)
- Stx2 (syntaxin 2)
- Doc2b (double C2, beta)
- Prrt2 (proline-rich transmembrane protein 2)
- Stxbp2 (syntaxin binding protein 2)
- Snap29 (synaptosomal-associated protein 29)
- Doc2g (double C2, gamma)
- Rph3a (rabphilin 3A)
- Syt13 (synaptotagmin XIII)
- Reln (reelin)
- Vamp7 (vesicle-associated membrane protein 7)
- Nf1 (neurofibromin 1)
- Napa (N-ethylmaleimide sensitive fusion protein attachment protein alpha)
- Vamp2 (vesicle-associated membrane protein 2)
- Xbp1 (X-box binding protein 1)
- Crh (corticotropin releasing hormone)
- Snap47 (synaptosomal-associated protein, 47)
- Prkaca (protein kinase, cAMP dependent, catalytic, alpha)
- Syt7 (synaptotagmin VII)
- Sptbn2 (spectrin beta, non-erythrocytic 2)
- Stx1b (syntaxin 1B)
- Pnoc (prepronociceptin)
- Otof (otoferlin)
- Slc6a9 (solute carrier family 6 (neurotransmitter transporter, glycine), member 9)
- Cplx4 (complexin 4)
- Kcnj8 (potassium inwardly-rectifying channel, subfamily J, member 8)
- Cplx2 (complexin 2)
- Erc2 (ELKS/RAB6-interacting/CAST family member 2)
- Syt8 (synaptotagmin VIII)
- Erc1 (ELKS/RAB6-interacting/CAST family member 1)
- Syt10 (synaptotagmin X)
- Snapin (SNAP-associated protein)
- Rims3 (regulating synaptic membrane exocytosis 3)
- Nr4a1 (nuclear receptor subfamily 4, group A, member 1)
- Efr3a (EFR3 homolog A)
- Unc13c (unc-13 homolog C)
- Snca (synuclein, alpha)
- Stx19 (syntaxin 19)
- Unc13b (unc-13 homolog B)
- P2rx7 (purinergic receptor P2X, ligand-gated ion channel, 7)
- Rph3al (rabphilin 3A-like (without C2 domains))
- Best1 (bestrophin 1)
- Syt12 (synaptotagmin XII)
- Trim9 (tripartite motif-containing 9)
- Pak1 (p21 (RAC1) activated kinase 1)
- Stx1a (syntaxin 1A (brain))
- Stx4a (syntaxin 4A (placental))

Identifier: GO:0007269
Synonyms: neurotransmitter release; neurotransmitter secretory pathway
Parent terms: is a neurotransmitter transport; is a establishment of localization in cell; is a signal release from synapse; part of chemical synaptic transmission
Child terms with annotated genes: neurotransmitter secretion involved in regulation of skeletal muscle contraction (1); synaptic vesicle exocytosis (62); spontaneous exocytosis of neurotransmitter (2); serotonin secretion, neurotransmission (1); gamma-aminobutyric acid secretion, neurotransmission (5); glutamate secretion, neurotransmission (4); glycine secretion, neurotransmission (1); spontaneous neurotransmitter secretion (9); evoked neurotransmitter secretion (2); synchronous neurotransmitter secretion (1)
